Organism: Mus musculus
Source: Gene Ontology annotations
Aspect: biological process
Evidence codes: IBA biological aspect of ancestor; IDA direct assay; IEA electronic annotation; IMP mutant phenotype; ISO sequence orthology; ISS sequence or structural similarity

Genes annotated directly (12):
- Higd1b (HIG1 domain family, member 1B): involved in, IBA
- Stmp1 (short transmembrane mitochondrial protein 1): involved in, IMP PMID:35101990; ISO
- Atf4 (activating transcription factor 4): acts upstream of or within, ISO
- Higd1a (HIG1 domain family, member 1A): involved in, IBA
- Cox7a2l (cytochrome c oxidase subunit 7A2 like): involved in, ISO
- Rab5if (RAB5 interacting factor): involved in, IMP PMID:31536960; IEA; ISO
- Higd2a (HIG1 domain family, member 2A): acts upstream of or within, IMP PMID:22405070 | involved in, IBA
- Higd1c (HIG1 domain family, member 1C): involved in, IBA
- Mtln (mitoregulin): involved in, IMP PMID:29949756; ISS; IEA; ISO
- Cox7a1 (cytochrome c oxidase subunit 7A1): involved in, ISS
- Eif2s1 (eukaryotic translation initiation factor 2, subunit 1 alpha): acts upstream of or within, ISO
- Eif2ak3 (eukaryotic translation initiation factor 2 alpha kinase 3): acts upstream of or within, ISO

Shown not to apply (1):
- Cox7a2l : involved in, IDA PMID:23812712; IDA PMID:27775717; IDA PMID:34616041

GO term: mitochondrial respirasome assembly
The aggregation, arrangement and bonding together of respiratory enzyme complexes I, III and IV of the mitochondrial inner membrane to form a large supercomplex.
Identifier: GO:0097250
Synonyms: mitochondrial respiratory chain supercomplex assembly; mitochondrial respiratory supercomplex assembly
Parent terms: is a mitochondrion organization; is a mitochondrial respiratory chain complex assembly
